ZNF511 (zinc finger protein 511)
Homo sapiens, ChEA3 tissue library, other lower GI

Content: genes co-expressed with the factor in samples of this tissue

Co-expressed genes (300):
MZT2B, SNRPA, COPS6, UQCC2, CUTA, NDUFA12, ARF5, CSNK2B, MLST8, SIVA1, RNASEH2C, CHID1, PARK7, HCFC1R1, BEX3, TP53, COX6C, RPS28, YIF1A, UBXN1, NAT14, AP2S1, PHPT1, HSD17B10, SELENOH,
NME1, ERCC1, NDUFS6, SNRPD2, RABAC1, NHP2, PMF1, TAF11, GET3, TOMM6, RPL37, TIMM8B, LSM7, DGCR6L, EIF3G, RPS19, RPL29, TIMM13, NDUFAF3, C12orf57, APRT, BANF1, UQCRH, NME3, TRMT112,
NENF, ISOC2, MVB12A, SF3B6, SCAND1, MRPS21, MPG, PSMB6, SGF29, AC012314.1, AC012314.2, AC012314.3, AC012314.4, AC012314.5, AC012314.6, NDUFB8, MDK, RPS15, ATP5MC1, PRMT1, PFDN5, CCS, POLR2F, RPL36, AKT1S1,
THAP7, MRPS12, PQBP1, PLOD3, TADA3, DRAP1, SELENOW, NDUFB2, MRPS26, MTX1, RPS15A, B4GALT7, RPS14, APOBEC3C, COPS9, ATP5MC2, WDR83OS, TXN2, DPM3, SNRPB, TMEM256, RPL19, WBP1, SDR39U1, MRPL53,
DNAJC4, MRPL34, SLC25A11, ANAPC11, SNRPD3, TMSB4XP4, RPS21, UBL7, ATOX1, NDUFA11, NDUFS3, NDUFA13, ATP6V1F, NDUFB11, NDUFS8, ATP5MF, TXN, ZNF703, SPCS1, COX8A, MRPS16, MRPL28, NME2, PTPMT1, CUEDC2,
IFI27L2, SSR4, RFXANK, SEZ6L2, PRDX2, SNRPD1, MRPL2, P3H4, ZNHIT1, MRPL24, DDX41, NAA10, DYNLL1, YIPF3, AC016739.2, PSMB7, RPL18, ELOB, URM1, NDUFAF2, MRPS11, METTL26, DDAH2, RPL26L1, MRPL40,
RPS13, PSMB5, SAP18, PSMC3, POLR2L, NDUFB7, PNKD, EIF3K, FIS1, TOMM7, TRAPPC1, DCTN3, MRPL51, COX7C, RNASEK, TIMM44, NDUFA2, PLTP, BTF3, PEMT, RFX1, ERGIC3, ATP5PO, ATP5MJ, RPL27A,
MRPL20, POLR2G, ATP5MG, COMMD6, NUDT1, PSME1, COXFA4, RPS12, XRCC1, COPE, RPS23, RAB34, LAGE3, MZT2A, EIF3I, RBP1, NDUFB10, UXT, SNRPB2, FARSA, NDUFS5, RPS29, RTL8A, MRPS6, NSMCE1,
RPS17, RPS20, FIBP, BRF2, NAA38, MAP1S, IFITM1, MRPS24, COX7A1, USE1, TECR, NBDY, NDUFA6, ECSIT, SNU13, RPL34, NDUFB9, FAU, POP5, TMEM11, ING4, COX6B1, NDUFAF8, BLOC1S1, FAM32A,
G6PC3, TSSC4, GPS1, HAX1, PIN1, SNRPC, ATP5PF, PDAP1, VKORC1, RPP21, TMEM9, MRPL55, TMEM208, RPS25, EEF1D, TMEM205, NOC2L, ISY1, MRPL27, RABGGTA, CKLF, SMG9, BAD, NAXE, RPS26,
MRPL17, DMAC1, OTUB1, SF3B4, PA2G4, CIAO2B, ARMC6, RNF181, MRPL21, PRDX6, PAM16, TMEM219, COX4I1, KRTCAP2, TIMM10, ARL2, PDCD5, BABAM1, DGUOK, DNTTIP1, SEC61B, NDUFS7, LAMTOR4, PTRHD1, MPV17,
SLC25A6, PSMA7, NME4, SNX17, CCM2, NACA, ROMO1, ANTKMT, PDZD11, MEA1, CPNE1, UQCC3, DDA1, TMEM39B, RPS9, IDH3G, FMC1, STUB1, ELOF1, MYG1, UBXN6, TOMM5, STOML2, LSM2, MRPL57
